# base-excision repair, AP site formation

Organism: Candida parapsilosis CDC317
Source: Gene Ontology annotations
Aspect: biological process
Evidence codes: IEA electronic annotation

The formation of an AP site, a deoxyribose sugar with a missing base, by DNA glycosylase which recognizes an altered base in DNA and catalyzes its hydrolytic removal. This sugar phosphate is the substrate recognized by the AP endonuclease, which cuts the DNA phosphodiester backbone at the 5' side of the altered site to leave a gap which is subsequently repaired.

Genes annotated directly (2):
- CPAR2_101630 (mismatch-specific DNA-glycosylase): acts upstream of or within, IEA
- CPAR2_206120 (uncharacterized protein): acts upstream of or within, IEA

Identifier: GO:0006285
Parent terms: is a DNA metabolic process; part of base-excision repair
